exon-exon junction complex binding
Drosophila melanogaster, Gene Ontology annotations

Binding to an exon-exon junction complex, a protein complex deposited by the spliceosome upstream of messenger RNA exon-exon junctions. The exon-exon junction complex provides a binding platform for factors involved in mRNA export and nonsense-mediated mRNA decay.

Identifier: GO:1990448
Synonyms: EJC binding
Parent terms: is a protein-containing complex binding
Aspect: molecular function
Evidence codes: IPI physical interaction

Genes annotated directly (1):
- Pym (Partner of Y14 and Mago): enables, IPI with mago PMID:24967911; IPI with tsu PMID:24967911
